spinocerebellar ataxia, autosomal recessive 28
Homo sapiens, GenCC gene-disease validity submissions

Identifier: MONDO:0032923

Genes (1):
- THG1L (tRNA-histidine guanylyltransferase 1 like): moderate (autosomal dominant, Ambry Genetics); limited (autosomal recessive, ClinGen) PMID:27307223 PMID:30214071; strong (autosomal recessive, Labcorp Genetics (formerly Invitae)) PMID:27307223 PMID:28097321; strong (autosomal recessive, PanelApp Australia) PMID:27307223 PMID:30214071; 1 more
